GOBP_DEFENSE_RESPONSE_TO_BACTERIUM
Mus musculus, MSigDB 2026.2.Mm, GO biological process

defense response to bacterium

Exact source: GO:0042742

Members (388):
Abcc1, Acp5, Adam17, Adamts4, Adamts5, Adgrb1, Adm, Aicda, Akirin2, Ang, Ang2, Ang4, Ang5, Ang6, Ankrd17, Anxa3, Apol10a, Apol11a, Apol9b, App, Aqp1, Arg2, AY761185, B2m, Bcl3,
Bpi, Bpifa1, Bpifa5, C5ar1, Camp, Card9, Casp1, Casp4, Casp7, Cd160, Cd209d, Cd36, Cd4, Cebpb, Chga, Clec4d, Clec4e, Colec12, Cst11, Ctsg, Cxcl13, Cxcl5, Cyba, Cyld, Dao,
Defa17, Defa2, Defa20, Defa21, Defa22, Defa23, Defa24, Defa25, Defa26, Defa27, Defa28, Defa29, Defa3, Defa30, Defa31, Defa34, Defa35, Defa38, Defa39, Defa40, Defa41, Defa5, Defb1, Defb10, Defb11,
Defb12, Defb13, Defb14, Defb19, Defb2, Defb20, Defb21, Defb22, Defb23, Defb26, Defb28, Defb3, Defb33, Defb37, Defb38, Defb39, Defb4, Defb40, Defb42, Defb45, Defb48, Defb5, Defb6, Defb7, Defb8,
Defb9, Dhx15, Dmbt1, Drosha, Duox1, Ear1, Ear10, Ear14, Ear2, Ear6, Elane, Emilin1, Emilin2, Epha2, Eppin, Epx, Evpl, F2, F2rl1, Fau, Fcer1g, Fcer2a, Fcgr1, Fga, Fgb,
Fgr, Foxp1, Fpr2, Galp, Gbp10, Gbp2, Gbp2b, Gbp3, Gbp4, Gbp5, Gbp6, Gbp7, Gbp9, Gimap6, Gm17416, Gpr15lg, Grn, Gsdma, Gsdma2, Gsdma3, Gsdmc, Gsdmc2, Gsdmc3, Gsdmc4, Gsdmd,
Gzmb, H2-K1, H2-M3, H2bc12, H2bc14, H2bc18, H2bc21, H2bc22, H2bc26, H2bc27, H2bc3, H2bc9, Hamp, Hamp2, Havcr2, Hck, Hmgb2, Huwe1, Ifna1, Ifnb1, Ifne, Ifng, Igha, Ighe, Ighg1,
Ighg2b, Ighg2c, Ighg3, Ighm, Igtp, Iigp1, Ikbkg, Il10, Il12a, Il12b, Il17a, Il17f, Il18, Il1b, Il22ra1, Il23a, Il27ra, Il33, Il7r, Inhca, Irf8, Irgm1, Irgm2, Isg15, Ivl,
Jchain, Klk5, Klk7, Klrk1, Krt6a, Lalba, Lbp, Lcn2, Leap2, Lgals4, Lgals9, Lpo, Lta, Ltf, Lyg1, Lyg2, Lypd8, Lyst, Lyz1, Lyz2, Lyz3, Lyzl6, Map3k7, Mapkbp1, Marchf2,
Mavs, Mbl1, Mbl2, Mcoln1, Mmp7, Mmrn2, Mpeg1, Mpo, Mr1, Mtor, Muc19, Muc5b, Myd88, Myo1f, Nagk, Naip1, Naip2, Naip5, Naip6, Ncf1, Nfkb1, Nfkbiz, Nlrc4, Nlrp10, Nlrp1a,
Nlrp3, Nlrp6, Nod1, Nod2, Nos2, Notch2, Npy, Nr1h4, Oas1a, Oas1c, Oas1d, Oas1e, Oas1f, Oas1h, Oas2, Oas3, Optn, P2rx7, Pcyox1l, Peli3, Pfpl, Pgc, Pglyrp1, Pglyrp2, Pglyrp3,
Pglyrp4, Pim1, Pla2g1b, Pla2g6, Plac8, Pld1, Ppl, Ppp1r11, Ppp3cb, Prkcd, Prkd1, Pten, Pycard, Rab14, Rab1a, Rab34, Rag2, Rarres2, Rasgrp4, Rbck1, Rbpj, Reg3b, Reg3g, Ripk2, Rnase1,
Rnase10, Rnase11, Rnase12, Rnase13, Rnase2b, Rnase4, Rnase6, Rnase9, Rnf213, Rnf31, Romo1, Rpl30, Rpl39, Rps19, S100a14, Sbp, Sbpl, Scd1, Scnn1b, Seh1l, Serpinb9, Serpine1, Sfn, Sharpin, Shc1,
Slamf8, Slamf9, Slc11a1, Slc15a2, Slc30a1, Slc9a9, Slpi, Spag11a, Spn, Spon2, Sprr2a1, Sprr2a3, Ssc5d, Stab1, Stab2, Sting1, Syk, Syt11, Tab2, Tab3, Tac1, Tbk1, Tfeb, Tirap, Tlr2,
Tlr4, Tlr6, Tlr9, Tmf1, Tnf, Tnfaip8, Tnfrsf14, Tnfrsf1a, Tnfsf8, Traf6, Trav18, Trem1, Trem2, Trem3, Trf, Tslp, Tusc2, Umod, Unc13b, Vip, Wap, Wfdc11, Wfdc12, Wfdc13, Wfdc15a,
Wfdc15b, Wfdc16, Wfdc18, Wfdc2, Wfdc21, Wfdc3, Wfdc9, Xiap, Ywhaz, Zdhhc5, Zg16, Znfx1, Znrf4
